GO term: delta(3)-delta(2)-enoyl-CoA isomerase activity
Species: Gallus gallus
Database: Gene Ontology annotations
Description: Catalysis of the reactions: a (3Z)-enoyl-CoA = a 4-saturated (2E)-enoyl-CoA or a (3E)-enoyl-CoA = a 4-saturated (2E)-enoyl-CoA.
Identifier: GO:0004165
Synonyms: delta3-cis-delta2-trans-enoyl-CoA isomerase; delta3-delta2 enoyl-CoA isomerase activity
Parent terms: is a intramolecular oxidoreductase activity, transposing C=C bonds
Aspect: molecular function
Evidence codes: IBA biological aspect of ancestor; IEA electronic annotation

Genes annotated directly (4):
- ECHS1 (enoyl-CoA hydratase, short chain 1): enables, IEA
- ECI1 (enoyl-CoA delta isomerase 1): enables, IEA; IBA
- ECI2 (enoyl-CoA delta isomerase 2): enables, IEA
- EHHADH (enoyl-CoA hydratase and 3-hydroxyacyl CoA dehydrogenase): enables, IEA
